Organism: Homo sapiens
Source: ChEA3 tissue library, breast
Content: genes co-expressed with the factor in samples of this tissue

Co-expressed genes (300):
REG3G, MTND1P17, TSPY11P, SNRPCP18, RP11-89M20.1, SHROOM2P1, BUB1P1, RP11-200A13.3, Z95114.7, ABCF2P2, NIP7P1, SLC25A51P1, AC104073.1, ST6GALNAC2P1, RP11-529J17.1, AC007967.2, OR2T12, OR2B3, TSPY8, TRAV37, CSHL1, AC090018.1, DUX4L13, AC099799.1, OR52J1P,
SLC20A1P1, RP11-488I4.2, AQP12B, E2F3P2, XXBAC-BPG111L9.8, OR1I1, ICA1L, TSPY3, RP11-289I10.3, CICP18, SPATA31E2P, KLF15, RP5-964H19.4, RP1-225L15.1, AL023875.1, RP5-1136G13.1, AJ239321.3, NUDT3, SELENOV, AC005086.3, VPS50, DEFB119, MTND4P28, RP11-640A1.4, AQP2,
AC010086.1, UGT2A1, NOX5, ITGB3BP, HMG20A, GOLGA6L22, AC073657.1, AP3B2, HNRNPCP9, ARF1P3, OR10H4, VWA3B, ADGRE4P, VENTX, SRMP1, TTLL9, S1PR3, PLEKHJ1, ELOA3P, SLC2A14, AL132640.1, PSKH2, NUGGC, SERTAD4BP, ADCY9,
SAMD13, CTB-159G17.4, RP1-81D8.5, RP3-431C21.1, EFCAB12, TRIM64B, C20orf173, XKR7, DNM1P47, TTPAL, C1QTNF9, RP11-361M10.4, SLC28A2, VN1R2, NPAP1P3, AC008132.13, ZAN, EIF1AD, CST13P, ZNF485, SPATA31F2P, MALL, RAG2, CRELD2, MRPL42,
SFXN5, SUN5, FAM197Y7, CTD-2335L22.6, USP17L13, USH2A, CCNYL2, PRELID3BP4, LRRC72, TCP10L3, NOL8P1, SLC6A20, MUC17, PRNT, PPP5D1P, CATSPER2, DPY19L2P2, CYP11A1, FABP5P12, OR8K4P, CCT6B, BSNDP3, POU6F2, PATE4, AC009060.1,
HMOX2, TKTL2, TTBK1, GYG2P1, OR4X1, USP17L10, ZNF536, LRRC30, HHLA2, CT476828.21, CT476828.5, OSBPL10, SPCS1, DNAH9, TEX35, GNRHR2, SCRN3, FBXO9, KIR3DX1, RP11-484L7.2, POM121L3P, RP11-104H15.12, ZSWIM1, DNAH6, RP11-442P12.2,
AL136097.1, ATP5PD, RAB11AP1, PHOX2B, LINC02898, ZNF774, GABRR3, UAP1L1, MED9, LPAL2, CEACAM3, ZNF226, GUCA1A, AIRE, FAM135B, AF111168.1, AKAP6, FYB2, CTD-2218K11.3, OR7E117P, PGPEP1, RP11-492C2.1, OR8I1P, SPATA31D4, RP11-52M17.1,
C4orf36, TMEM120B, IGKV2D-36, IFNL4, NXPE1, HERC2P5, CTD-2516K3.3, GSG1, PTPN22, HERC2P8, PKDREJ, RILPL2, POTEM, RHBG, CDKL5, GPR137C, GLUD1P2, AL023806.1, PTMAP6, ACBD7, RP11-460E7.8, ZFPM2, WIPI1, BCRP2, GADL1,
PCDHA4, CCDC27, RP11-712C7.2, HTRA4, NEK2P4, GLIPR1L2, IGHVII-23-1, SLC6A5, RP5-1000K24.2, CAPS2, NPAP1, HTR3B, POLR1HASP, SNX18P9, CDC27P3, CFAP92, CECR7, PRND, IZUMO1, SPATA31C1, DYNAP, GOLGA2P4, BCLAF1P1, AC017081.1, AC017081.3,
DNAAF4, SLC7A14, OR7E102P, SRRM4, CDH12, PDE4C, TOGARAM2, HEATR5A, ABCC9, GOLGA8S, RP11-308D16.2, REXO1L1P, AKR1B15, MIDEAS, CES3, AC073333.1, EYS, SPINK9, LYRM7, OR4F13P, AC007326.1, STK33, SPP2, EPB41L4A, LRRTM4,
ZNF670-ZNF695, SLC26A8, CACNB4, SCN8A, SRL, SLC25A6P1, FAF2P1, OR7E94P, HSD3BP1, ORC4, FKRP, MCF2L2, POU5F1P5, LGR6, RP11-47I22.4, ADGRF5P1, SLC44A3-AS1, CT476828.20, RNASE12, ARMC10, INO80C, ZNF429, AC009299.4, TNR, MYLK4,
RP11-586D19.1, EPPIN, ZNF445, ONECUT3, OR1S2, C4BPB, TCP11, FAR2P4, KRT42P, ARL11, SSU72L2, TMEM231, COL28A1, TCTN1, HERC2P4, CTD-3187F8.15, ACTR3C, TPH2, OR4C4P, SAMD14, NUDT9, ZNF500, RP11-169L17.3, MTND6P8, ABCB10P4

Transcription factor: EVX1 (even-skipped homeobox 1)
